Organism: Rattus norvegicus
Source: Gene Ontology annotations
Aspect: molecular function
Evidence codes: IEA electronic annotation; ISO sequence orthology; ISS sequence or structural similarity

Genes annotated directly (2):
- Pus1: enables, IEA; ISS; ISO
- Pusl1: enables, IEA; ISO

GO term: tRNA pseudouridine(38-40) synthase activity
Catalysis of the reaction: uridine(38/39/40) in tRNA = pseudouridine(38/39/40) in tRNA. Modifies uridine(38), uridine(39) and/or uridine(40) in tRNA.
Identifier: GO:0160147
Synonyms: PSUI activity; tRNA pseudouridylate synthase
Parent terms: is a tRNA pseudouridine synthase activity
